Gene set: PMC2992289 F5
Species: Homo sapiens
Database: Enrichr library PFOCR Pathways 2023
Study: PMC2992289
Set type: genes read from a pathway figure of a published paper
Resource: https://pfocr.wikipathways.org/

Genes (9):
ASAH2, CERK, CERS1, CERS2, CERS3, CERS4, CERS6, SMPD2, SPHK2
